Organism: Homo sapiens
Source: miEAA, GO Annotations indirect mature

microRNAs (59):
hsa-let-7b-5p, hsa-miR-1-3p, hsa-miR-1227-3p, hsa-miR-124-3p, hsa-miR-1247-3p, hsa-miR-1296-5p, hsa-miR-133a-3p, hsa-miR-147a, hsa-miR-15b-5p, hsa-miR-16-5p, hsa-miR-186-5p, hsa-miR-196a-5p, hsa-miR-25-3p, hsa-miR-25-5p, hsa-miR-32-5p, hsa-miR-34b-3p, hsa-miR-3614-5p, hsa-miR-363-3p, hsa-miR-3665, hsa-miR-367-3p, hsa-miR-3689d, hsa-miR-376a-5p, hsa-miR-377-5p, hsa-miR-4252, hsa-miR-4266,
hsa-miR-4497, hsa-miR-4504, hsa-miR-455-3p, hsa-miR-4695-5p, hsa-miR-4779, hsa-miR-4786-3p, hsa-miR-4793-3p, hsa-miR-4797-5p, hsa-miR-484, hsa-miR-500a-3p, hsa-miR-5010-3p, hsa-miR-542-3p, hsa-miR-561-5p, hsa-miR-5700, hsa-miR-574-5p, hsa-miR-6086, hsa-miR-6134, hsa-miR-6499-3p, hsa-miR-6500-3p, hsa-miR-6516-5p, hsa-miR-657, hsa-miR-658, hsa-miR-671-5p, hsa-miR-6807-5p, hsa-miR-6818-5p,
hsa-miR-6830-5p, hsa-miR-6851-5p, hsa-miR-6867-5p, hsa-miR-6880-5p, hsa-miR-767-5p, hsa-miR-7703, hsa-miR-7847-3p, hsa-miR-92a-3p, hsa-miR-92b-3p

microRNA set: urate biosynthetic process (GO:0034418)
